# CADINS disease

Organism: Homo sapiens
Source: Orphanet rare diseases and associated genes

A rare hyper-IgE syndrome characterized by early-onset moderate to severe atopic dermatitis and recurrent infections of variable severity including molluscum contagiosum, pneumonia, abscesses, bacteremia, or eczema herpeticum, among others. Other reported manifestations include asthma, food allergies, colitis, chronic diarrhea, lymphoma, and seizures, as well as dysmorphic facial features, such as prominent forehead, broad nose, and poor dentition.

Associated genes (1):
- CARD11 (caspase recruitment domain family member 11): disease-causing germline mutation(s) (loss of function), PMID:31953710

Identifier: ORPHA:619972
Parent terms: is a Rare immune disease with inflammatory bowel disease; is a Hyper-IgE syndrome; is a Immune deficiency with skin involvement
